# Acute arthritis

Organism: Homo sapiens
Source: DisGeNET, all sources
Class: Disease or Syndrome

Score below 0.1, mostly text-mined (9):
- AVP (arginine vasopressin)
- CD14 (CD14 molecule)
- CCR6 (C-C motif chemokine receptor 6)
- CRH (corticotropin releasing hormone)
- HMGB1 (high mobility group box 1)
- HSD11B1 (hydroxysteroid 11-beta dehydrogenase 1)
- TNF (tumor necrosis factor)
- NLRP3 (NLR family pyrin domain containing 3)
- MIR146A (microRNA 146a)

UMLS: C0263678
